Organism: Schizosaccharomyces pombe
Source: Gene Ontology annotations
Aspect: biological process
Evidence codes: IBA biological aspect of ancestor

Genes annotated directly (1):
- pnc1 (nicotinamidase Pnc1): involved in, IBA

GO term: nicotinamide metabolic process
The chemical reactions and pathways involving nicotinamide, pyridine-3-carboxamide, the amide of nicotinic acid. It is a member of the B complex of vitamins and occurs widely in living organisms.
Identifier: GO:0006769
Synonyms: nicotinamide metabolism
Parent terms: is a alkaloid metabolic process; is a pyridine-containing compound metabolic process
